GO term: IgM binding
Species: Sus scrofa
Database: Gene Ontology annotations
Description: Binding to an immunoglobulin of the IgM isotype.
Identifier: GO:0001791
Parent terms: is a immunoglobulin binding
Aspect: molecular function
Evidence codes: IEA electronic annotation

Genes annotated directly (2):
- C1QA (complement C1q A chain): enables, IEA
- C1QC (complement C1q C chain): enables, IEA
